# cytoplasmic stress granule

Organism: Candida tropicalis MYA-3404
Source: Gene Ontology annotations
Aspect: cellular component
Evidence codes: IEA electronic annotation

A dense aggregation in the cytosol composed of proteins and RNAs that appear when the cell is under stress.

Genes annotated directly: located in, IEA (7):
BCY1, KEM1, DHH1, EDC3, DCP2, TPK1, TPK2

Identifier: GO:0010494
Synonyms: cytoplasmic mRNP granule; stress granule
Parent terms: is a cytoplasmic ribonucleoprotein granule
